positive regulation of neutrophil apoptotic process (GO:0033031)
Homo sapiens, miEAA, GO Annotations indirect mature

microRNAs (56):
hsa-miR-199a-5p, hsa-miR-544b, hsa-miR-211-5p, hsa-miR-7-5p, hsa-miR-10b-5p, hsa-miR-5582-5p, hsa-miR-25-5p, hsa-miR-196a-5p, hsa-miR-5006-3p, hsa-miR-3622a-3p, hsa-miR-582-5p, hsa-miR-6787-3p, hsa-miR-6832-3p, hsa-miR-8077, hsa-miR-4768-3p, hsa-miR-2467-3p, hsa-miR-4433a-3p, hsa-miR-6807-5p, hsa-miR-4755-5p, hsa-miR-6809-3p, hsa-miR-101-3p, hsa-miR-3622b-3p, hsa-miR-4277, hsa-miR-663a, hsa-miR-409-3p,
hsa-miR-6830-5p, hsa-miR-6765-3p, hsa-miR-125b-5p, hsa-miR-4424, hsa-miR-4786-5p, hsa-miR-221-3p, hsa-miR-1207-3p, hsa-miR-30a-5p, hsa-miR-363-3p, hsa-miR-92a-3p, hsa-miR-658, hsa-miR-335-5p, hsa-miR-500a-3p, hsa-miR-4446-5p, hsa-miR-623, hsa-miR-26b-5p, hsa-miR-7162-3p, hsa-miR-32-5p, hsa-miR-204-5p, hsa-miR-655-5p, hsa-miR-4690-3p, hsa-miR-25-3p, hsa-miR-4753-3p, hsa-miR-92b-3p, hsa-miR-367-3p,
hsa-miR-130b-5p, hsa-miR-2117, hsa-miR-33a-3p, hsa-miR-3124-3p, hsa-miR-5685, hsa-miR-4682
